# adhesion

Organism: Homo sapiens
Source: Harmonizome dataset Phosphosite Textmining Biological Term Annotations
Set type: biological term
Association: protein-biological term associations by occurrence of biological term in abstracts of publications describing phosphosite on protein
Measurement: association by text-mining

Genes (398):
DAPK1 NACA JAK2 MSN STIM1 ADD1 SDC2 MAPK9 ZYX STAT3 BAD SCRIB SHC1 CD84 LGALS3 PPP1R14A MUC1 ITGA4 MET OCLN TRPC3 ITGAM SWAP70 CDCP1 MAPK14
VAV1 CDH5 CD22 SMAD2 COL17A1 PTPN18 DSTN JAM2 ITGA3 PDGFRB DCC CD46 CTTN RICTOR IKBKB PTPRE LASP1 ABI1 INPP5D DPYSL2 FGB SNAI2 BCL2L11 BCAR1 SORBS3
DYNC1I2 SSH1 ERG NUMB MMP14 CHN2 BRAF SGK1 ASAP1 EZR RPS6 NCAM1 DLG1 ADAM15 CASS4 EPHA5 PRKAA2 CTNND2 ROCK2 EP300 NPHS1 SYK CD300LB KIT SIRPA
RAP1GAP2 SPHK1 ARAP3 MAP2K1 TJP1 BTK LRRC7 VAV3 TRIO MAPT CBL SMAD6 NRP1 DLG2 HCLS1 PRKCZ CSF1R GP1BB HNRNPD NDRG1 DAG1 ARHGDIA LRRC4C ITGB3 INSR
CDH13 STAT5A STMN1 PRKCD MAPRE2 SKAP2 RAF1 PTK2 MAPRE3 SIRT2 STAT1 TCF3 VCL YES1 ACTN4 CACNA1C CDK2 AXL CDH1 NECTIN2 GAP43 DAPP1 RALB SNCA DBNL
LPXN GRIA1 RELA PEAK1 EPHB1 AURKB RPS6KB1 ARHGEF2 PIP5K1C EPHA8 F11R SYN1 GRIN2B GSK3B NAGK EPHA2 HSPB1 CBY1 GUCY1B1 ENG YAP1 LAT PTPN11 MAP3K11 NFE2L2
CAV2 PARD6A CDKN1B SDC1 PDE8A FLNA KDR PTRH2 MERTK ACTN1 CD44 CRKL MAPKAPK2 MCAM F3 CD5 NLGN1 NFASC CEACAM1 TGFB1I1 ARHGAP42 RIN1 MYL12B L1CAM KRT8
GJA1 PEA15 SLC6A4 WBP2 AJUBA EPHA4 P2RX6 COL4A3 DOK1 MAG CRK PDPK1 CEBPB GUCY1A1 MTOR DSP GP1BA PLN ITGB5 BASP1 ATM WASF2 FLT4 FLOT2 TSC2
PTPRT PXN PTPRJ SPTAN1 STAT6 ITGB2 NHERF1 PAK1 RBM17 FOXO1 PLD2 SLC25A5 VIM CALD1 MYH9 APP ATP2B4 ATF2 PLAU MEGF10 TP53 ITGB1 JUN DAB2 CD34
YBX1 GIT2 PECAM1 ICAM1 ASAP3 STK4 PRKCA INPPL1 SMAD3 SKAP1 VTN CEACAM3 MARCKS AURKA MAPK8IP3 PKD1 PIK3R1 CD226 GRIN2A GRB7 SH2B1 SELP NPM1 BMX RACK1
PCBP1 ITGAL LYN WAS TLN1 PARD3 FES RAPGEF1 CDK1 PRKAA1 EGFR SH3GL1 ACACA POLR2A ACVR1B ADK FYB1 PDCD6IP TNIP1 PVR EIF4EBP1 CFL1 WWOX LCP1 MAPK8
SERPINB5 EPHA3 ERBB2 RASGRF2 CREB1 MPZ PLCG1 EVL LIMK1 PRKD1 CAMK2A PPARG LATS1 H3C1 SDC4 KCNMA1 FYN BCAM BAIAP2 CHUK CDH2 ENAH GSK3A PTPN12 SH3PXD2A
SLC3A2 PPP1R12A DAB1 CD6 SLK DNM2 GRK2 MAPK15 ITGB4 WASL ARHGAP5 LCP2 GRIN1 MPIG6B FSCN1 CAV1 NF2 LCK CHEK2 SCN1B MDM2 MAPK7 PARVA PRKCB RET
CSNK1E NEDD9 PPP2CA PTK2B VASP NPHP1 PLCG2 PREX1 ITGB7 MYL9 CORO1C JAK1 H2AX MAP2K4 FLRT1 KIRREL1 BLK ROCK1 SNAI1 ATIC MAPK1 KCNA2 CLDN7 PTPN1 SORBS1
RPS6KB2 ACP1 FER MAPK3 RRAS NANOG PTPRA ELAVL1 ITGB1BP1 LIMK2 NOS3 ELK1 MST1R CASK PRKCE IGF1R PARP1 EPHB2 RAPGEF2 STK11 ADAM22 NFKBIA SRC ZAP70 PTEN
RDX STK3 AKT1 ICAM3 RASSF1 LPP FOXO3 GIT1 CA9 TRIP6 NUMA1 CASP8 AMOT TCF4 SERPINA1 CTNND1 RAC1 FOXO4 CTNNB1 MKLN1 PLA2G4A WNK2 ARHGAP12
